GO term: UFM1 transferase activity
Species: Gallus gallus
Database: Gene Ontology annotations
Description: Catalysis of the transfer of UFM1 from one protein to another via the reaction X-UFM1 + Y = Y-UFM1 + X, where both X-UFM1 and Y-UFM1 are covalent linkages.
Identifier: GO:0071568
Parent terms: is a ubiquitin-like protein transferase activity
Child terms with annotated genes: UFM1 conjugating enzyme activity (1); UFM1 ligase activity (1)
Aspect: molecular function
Evidence codes: IBA biological aspect of ancestor

Genes annotated directly (1):
- UFL1 (UFM1 specific ligase 1): enables, IBA

Further genes annotated to more specific terms (1):
UFC1
